GO term: tRNA (5-methylaminomethyl-2-thiouridylate)(34)-methyltransferase activity
Species: Arabidopsis thaliana
Database: Gene Ontology annotations
Description: Catalysis of the reaction: 5-aminomethyl-2-thiouridine34 in tRNA + S-adenosyl-L-methionine = 5-methylaminomethyl-2-thiouridine34 in tRNA + H+ + S-adenosyl-L-homocysteine. This enzyme specifically adds the terminal methyl group of 5-[(methylamino)methyl]-2-thiouridylate.
Identifier: GO:0004808
Synonyms: tRNA (5-methylaminomethyl-2-thiouridylate)-methyltransferase activity
Parent terms: is a S-adenosylmethionine-dependent methyltransferase activity; is a tRNA (uridine) methyltransferase activity
Aspect: molecular function
Evidence codes: EXP inferred from experiment; IEA electronic annotation

Genes annotated directly (1):
- AT1G16445 (S-adenosyl-L-methionine-dependent methyltransferases superfamily protein): enables, EXP PMID:36762482; IEA
